GO term: negative regulation of mitotic recombination
Species: Mus musculus
Database: Gene Ontology annotations
Description: Any process that inhibits or decreases the rate of DNA recombination during mitosis.
Identifier: GO:0045950
Synonyms: down regulation of mitotic recombination; down-regulation of mitotic recombination; downregulation of mitotic recombination
Parent terms: is a regulation of mitotic recombination; is a negative regulation of DNA recombination
Regulates: negatively regulates mitotic recombination
Child terms with annotated genes: negative regulation of telomere maintenance via recombination (1)
Aspect: biological process
Evidence codes: IDA direct assay; IGI genetic interaction; IMP mutant phenotype

Genes annotated directly (4):
- Zscan4c (zinc finger and SCAN domain containing 4C): acts upstream of or within, IDA (negatively regulates mitotic recombination) PMID:20336070; IMP (negatively regulates mitotic recombination) PMID:20336070
- Blm (Bloom syndrome, RecQ like helicase): acts upstream of or within, IMP (negatively regulates mitotic recombination) PMID:11101838; IMP PMID:16914751; IMP (negatively regulates mitotic recombination) PMID:17210642; IMP (negatively regulates mitotic recombination) PMID:9808625 | involved in, IGI with Ankle1 PMID:27010503; IMP PMID:27010503
- Ankle1 (ankyrin repeat and LEM domain containing 1): involved in, IGI with Blm PMID:27010503
- Mlh1 (mutL homolog 1): acts upstream of or within, IMP PMID:15480418

Further genes annotated to more specific terms (1):
Terf2
